Organism: Homo sapiens
Source: Enrichr library Rummagene signatures
Set type: gene sets mined from supplementary tables of open-access papers
Resource: https://rummagene.com/

Labelled down (22):
CDKN1A, CSRP2, DKK1, GSTM1, GSTM5, ID1, ID3, ID4, MSMB, NELL2, NRSN2, S100A2, SCGB3A1, SNCG, TP63, TWIST2, UCHL1, WIF1, WNT2, WNT2B, WNT4, WNT6

Set: PMC6771699-PROS-79-1647-s001.doc-3-Genes Down-Regulated
Study: PMC6771699
